omodysplasia 1
Homo sapiens, Alliance of Genome Resources disease annotations

An omodysplasia that is characterized by severe congenital micromelia with shortening and distal tapering of the humeri and femora to give a club-like appearance and that has material basis in homozygous or compound heterozygous mutation in the GPC6 gene on chromosome 13q32.

Identifier: DOID:0080844
Synonyms: Congenital Micromelic Dysplasia with Dislocation of Radius; GPC6-RELATED CONDITION; Micromelic dysplasia dislocation of radius; OMOD1; omodysplasia (Maroteaux); omodysplasia, autosomal recessive
Parent terms: is a autosomal recessive disease; is a omodysplasia
Evidence codes: IAGP association of genotype and phenotype

Associated genes (1):
- GPC6 (glypican 6): implicated, IAGP
